Organism: Saccharomyces cerevisiae S288C
Source: Alliance of Genome Resources disease annotations
Evidence codes: IEA electronic annotation; ISS sequence or structural similarity

Associated genes (8):
- IRA1 (GTPase-activating protein IRA1): marker via orthology, IEA based on NF1 (Hsa)
- IRA2 (Ras GTPase activating protein IRA2): marker via orthology, IEA based on NF1 (Hsa)
- MRE11 (MRX complex nuclease subunit): marker via orthology, IEA based on MRE11 (Hsa)
- MUP1 (Mup1p): marker via orthology, IEA based on SLC7A5 (Hsa)
- RCK2 (serine/threonine protein kinase RCK2): marker via orthology, IEA based on CAMK2G (Hsa)
- RUB1 (NEDD8 family protein RUB1): marker via orthology, IEA based on NEDD8 (Hsa)
- SCH9 (serine/threonine protein kinase SCH9): marker via orthology, IEA based on AKT2 (Hsa), AKT3 (Hsa); IEA based on AKT1 (Hsa)
- TUB2 (beta-tubulin): implicated, ISS based on TUBB3 (Hsa) PMID:25860149

Further genes annotated to more specific terms (36):
- ARP3 (actin-related protein 3)
- ATG8 (ubiquitin-like protein ATG8)
- CAC2 (Cac2p)
- CAK1 (cyclin-dependent protein kinase-activating kinase CAK1)
- CTS2 (putative chitinase)
- DED1 (DEAD-box ATP-dependent RNA helicase DED1)
- EFT1 (elongation factor 2)
- EFT2 (elongation factor 2)
- FMS1 (polyamine oxidase)
- FUS3 (mitogen-activated serine/threonine-protein kinase FUS3)
- GIS1 (histone demethylase GIS1)
- GTT2 (glutathione transferase GTT2)
- IDP1 (isocitrate dehydrogenase (NADP(+)) IDP1)
- IDP2 (isocitrate dehydrogenase (NADP(+)) IDP2)
- IDP3 (isocitrate dehydrogenase (NADP(+)) IDP3)
- IKI3 (Elongator subunit IKI3)
- KSS1 (mitogen-activated serine/threonine-protein kinase KSS1)
- MGT1 (methylated-DNA--protein-cysteine methyltransferase)
- MHT1 (S-adenosylmethionine-homocysteine S-methyltransferase MHT1)
- NPP1 (nucleotide diphosphatase/phosphodiesterase NPP1)
- NPP2 (nucleotide diphosphatase/phosphodiesterase NPP2)
- PBS2 (mitogen-activated protein kinase kinase PBS2)
- POL2 (DNA polymerase epsilon catalytic subunit)
- RPH1 (Rph1p)
- RPL33A (60S ribosomal protein eL33 RPL33A)
- RPL33B (60S ribosomal protein eL33 RPL33B)
- RPL5 (60S ribosomal protein uL18 RPL5)
- SME1 (mRNA splicing protein SME1)
- SRO7 (Rab GTPase-binding protein SRO7)
- SRO77 (putative Rab GTPase-binding protein SRO77)
- STE7 (mitogen-activated protein kinase kinase STE7)
- UBP8 (ubiquitin-specific protease UBP8)
- UTP10 (snoRNA-binding rRNA-processing protein UTP10)
- VPS30 (beclin 1)
- YFH1 (ferroxidase)
- YNK1 (nucleoside diphosphate kinase)

Disease: malignant astrocytoma
A malignant glioma that is has material basis in astrocyte cells, a type of star-shaped glial cell, located in the brain and spinal cord.
Identifier: DOID:3069
Synonyms: astrocytic glioma; astrocytic gliomas; astrocytic tumor; astrocytoma; astrocytoma, no ICD-O subtype; astrocytomas
Parent terms: is a high grade glioma; is a cerebrum cancer
Child terms with annotated genes: glioblastoma (25); anaplastic astrocytoma (1); pilocytic astrocytoma (2); astroblastoma (13)
